# nlk

Organism: Homo sapiens
Source: Harmonizome dataset GeneRIF Biological Term Annotations
Set type: biological term
Association: gene-biological term associations from literature-supported statements describing functions of genes
Measurement: association by literature curation

Genes (13):
IKBKB MIR181A2 MAP3K7 MYB NLK IKBKG PTEN AMFR NFKB1 SMAD4 LEF1 AR NOTCH1
